Gene set: Phospholipase C, phosphoinositol-specific, EF-hand-like
Species: Homo sapiens
Database: Harmonizome dataset InterPro Predicted Protein Domain Annotations
Link: https://www.ebi.ac.uk/interpro/entry/IPR015359
Set type: protein domain
Association: protein-protein domain associations by sequence similarity to domain signatures
Measurement: association by computational motif search

Genes (15):
- PLCB2 (phospholipase C beta 2)
- PLCB3 (phospholipase C beta 3)
- PLCL2 (phospholipase C like 2)
- PLCG1 (phospholipase C gamma 1)
- PLCD1 (phospholipase C delta 1)
- PLCH1 (phospholipase C eta 1)
- PLCZ1 (phospholipase C zeta 1)
- PLCB1 (phospholipase C beta 1)
- PLCH2 (phospholipase C eta 2)
- PLCD3 (phospholipase C delta 3)
- PLCG2 (phospholipase C gamma 2)
- PLCD4 (phospholipase C delta 4)
- PLCL1 (phospholipase C like 1 (inactive))
- PLCB4 (phospholipase C beta 4)
- PLCE1 (phospholipase C epsilon 1)
